Autism spectrum disorder due to AUTS2 deficiency
Homo sapiens, Orphanet rare diseases and associated genes

A rare genetic syndromic intellectual disability characterized by global developmental delay and borderline to severe intellectual disability, autism spectrum disorder with obsessive behavior, stereotypies, hyperactivity but frequently friendly and affable personality, feeding difficulties, short stature, muscular hypotonia, microcephaly, characteristic dysmorphic features (hypertelorism, high arched eyebrows, ptosis, deep and/or broad nasal bridge, broad/prominent nasal tip, short and/or upturned philtrum, narrow mouth, and micrognathia), and skeletal anomalies (kyphosis and/or scoliosis, arthrogryposis, slender habitus and extremities). Other clinical features may include hernias, congenital heart defects, cryptorchidism and seizures.

Identifier: ORPHA:352490
Parent terms: is a Multiple congenital anomalies/dysmorphic syndrome-intellectual disability; is a Rare disease with autism; is a Genetic multiple congenital anomalies/dysmorphic syndrome-intellectual disability

Associated genes (1):
- AUTS2 (activator of transcription and developmental regulator AUTS2): disease-causing germline mutation(s), PMID:23332918
